spermatogenic failure 75
Homo sapiens, Alliance of Genome Resources disease annotations

A spermatogenic failure characterized by nonobstructive azoospermia resulting from maturation arrest at the spermatocyte stage that has material basis in homozygous or compound heterozygous mutation in the SHOC1 gene on chromosome 9q31.3.

Identifier: DOID:0070574
Synonyms: SHOC1-RELATED CONDITION; SPGF75
Parent terms: is a autosomal recessive disease; is a spermatogenic failure
Evidence codes: IAGP association of genotype and phenotype

Associated genes (1):
- SHOC1 (shortage in chiasmata 1): implicated, IAGP
